MAFB (MAF bZIP transcription factor B)
Homo sapiens, ChIP-Atlas target genes

Method: ChIP-seq peaks within 1 kb of the transcription start site, averaged over public experiments; at most 1,000 genes are listed

Genes ranked by mean peak score (1000):
ZBTB4, POLR2A, WDR74, FAM53C, CDC25C, SRSF7, PABPC1, SIRT4, JPT1, HLA-E, FSCN1, H4C3, DNAJB1, POLDIP3, PRDX1, HNRNPAB, MYLIP, ZNFX1, GADD45B, NXF1, RBM34, TOB1, FUS, C12orf57, CALM1,
H4C15, H4C14, IER5, HNRNPH1, RAB11A, POLR3D, OAZ1, PFKFB3, H4C12, HSPA1B, TLR4, SRSF3, ZBTB37, ZFAND5, AFF1, POLG, HSP90AB1, H4C11, PITRM1, RPL12, LRSAM1, KDM4A, BTG1, SRSF2, MFSD11,
BTG2, IFRD1, AHCTF1, PLK2, ING1, MTRFR, DDX3X, RSRP1, RPLP0, SRSF6, VAMP1, NPM1, TTI2, ARL15, CSNK1G3, PARP2, RPL3, CYCS, EEF2, ARL6IP1, SESN2, ZCWPW1, MEPCE, EEF1A1, SLC1A5,
AMD1, CCDC80, RABIF, EIF4A2, B2M, CSRNP2, UAP1, MAFB, SQSTM1, INTS6, MARCHF6, SPTLC3, RPS12, TTPAL, PNP, PHLDA2, H2AX, RPS27, GPHRB, BRMS1L, SNAI1, ID2, DNAJA1, APTX, BAIAP2,
NUFIP2, NBPF1, HSPA1L, HSPA1A, SKP1, POR, EIF4G2, CALR, SPTAN1, ILF2, NDRG1, BRD2, HNRNPA2B1, CBX3, TPI1, RPS20, H4C4, TECR, TBCE, NUP133, LUC7L2, CITED2, HEXIM1, SELENOW, RTCA,
TUBA1B, MAT2A, DNAH14, EIF4A1, NUF2, DSTYK, TOB2, RHOB, TMEM182, SLC67A2, H2BC26, H2AC25, H3C1, RPL13A, CSKMT, C11orf98, ARRDC3, LRPAP1, TMEM183A, C19orf48P, TRAF7, H3-3B, GTF2B, POLR2J3, LUC7L,
KLHL12, LDHA, H1-10, LBR, LYST, KMT5B, THOC3, CTNNB1, H2AZ1, TNFRSF10D, POLR2C, MTHFD2, CALM2, KANSL2, RARS1, GTF2A1, H4C16, TRA2B, MT2A, ATF3, ASH1L, PALLD, MCTP1, CCNG1, SDC4,
PABPC4, TUFT1, KLF10, PIK3R3, SDE2, ABHD16A, SLTM, PPP1R15A, ESPL1, H4C5, NDUFAF1, TNFAIP8, ANO10, ABHD5, GLS, BSG, MTFMT, MCMBP, TMEM259, CYB5R4, HERPUD1, TOR1AIP2, COX20, SLC3A2, RPSA,
RPL28, VPS52, RPS18, ANKRD17, NCBP3, DESI2, LOXL3, IRF1, DOK1, DYRK3, DGAT1, HSP90AA1, PLAG1, CHCHD7, RNF19B, NKIRAS1, DENR, TATDN1, NDUFB9, PELI1, ZFP36L1, SOX13, FMC1-LUC7L2, FMC1, SDCBP,
IER5L, SLC38A2, C1orf74, MKNK1, CCS, CCDC87, EGLN1, RPS3, CDKN1A, DRG1, CDK19, TATDN3, NSL1, GAPDH, RPL32, SIL1, ADCK5, H4C2, EIF2D, FAM43A, C2orf42, STK38, RAB11FIP1, NCOA7, PRRG2,
NOSIP, TMT1A, SACM1L, SELENOK, RND3, UBB, SLC35A4, APBB3, TRIM25, JUNB, NAGK, GUK1, UBE2S, SMYD3, XPO5, POLH, SLAIN2, RBMX, SWI5, GOLGA2, CARD6, ITFG2, CD55, H1-2, ARL4D,
TFRC, MFAP3, FAM114A2, RPL5, TIA1, H4C1, PDLIM7, RBMXL1, KYAT3, OAT, TM2D1, LTA4H, SLC20A1, MRPL55, DDX5, RPAP2, GLMN, ADRB2, C5orf24, STOM, STIM1, NOTCH2NLC, WDR35, JAG1, DNAJC25-GNG10,
DNAJC25, WASHC4, KNL1, GPHRA, TMOD3, TBC1D31, ATP1B1, ERO1B, TUBA1C, SRA1, PRADC1, CCT7, SGK1, CIMIP6, SGF29, LATS1, RCC1, LMNA, RBBP5, MAP2K2, ADSS2, KNTC1, KLHL7, PLD3, C19orf47,
GOLGB1, H4C8, PMAIP1, SLC41A1, TMX1, GSTK1, COG2, UGP2, TUBB4B, HSPA5, SOD1, SERTAD1, PTMA, RPS6, ATP5F1B, ERRFI1, TENT5B, RNF130, ZNF546, RLIG1, AKAP13, EIF1, INTS5, NASP, TMEM209,
RNPS1, TGOLN2, ZDHHC4, GNPAT, FSAF1, H2BC18, G3BP1, H3C13, RPAP3, ZNF692, YAE1, RASSF4, RNF141, VPS37A, CNOT7, ZBED8, FTL, PRMT2IP, USP42, CKS2, TAF15, SLIT2, INTS13, FGFR1OP2, LACC1,
CCDC122, KIAA1191, USP45, PTPA, GLG1, CRAT, RPS2, TRIB1, TAF1D, BKGD, COA6, MICU2, ADI1, ZNF143, R3HCC1, FAM91A1, LRCH4, FBXO24, LIN7C, GLCE, E4F1, STX6, SACK1D, NOTCH2NLA, UBA2,
STK17A, METTL26, TMEM65, ADGRE1, SCAMP3, HECTD4, RND1, RPS15, FOS, INAVA, GADD45A, ZNF248, YKT6, GTF2H5, SLFN5, IL4I1, RBBP6, MATR3, H2AC19, H2AC18, ZNF721, PIGG, HBEGF, ANXA1, UBL7,
DPY30, RPL15, PRMT5, ANKRD13C, NOTCH2, ATP6V0C, PPP1R2, DDIT3, RPL22L1, AHR, ALDH7A1, PTPRA, NUDT15, NDUFB2, PTDSS1, MTERF3, RETSAT, FAM133B, PPIA, KHDC4, PSMD8, RPL41, DHX9, S100A13, S100A1,
RPRD2, TMBIM6, PTPN2, FBXW11, ZWILCH, RPL4, ATF4, SLC25A3, CFL1, MAK16, SUCO, MED17, DNM1L, STT3B, APBB1IP, ARGLU1, ANGEL1, WSB1, PSAP, CCDC61, H2BC12, H2AC12, DCPS, RPL6, TNFSF9,
IMPDH2, AZIN1, SMAD5, RC3H1, SMG5, TMEM170A, FEM1C, LSR, POLR2E, ALG6, H2BC21, H2AC20, SETD5, C1QTNF6, SCFD1, ELAC2, NHERF1, TNRC6B, GARRE1, TLNRD1, RAB9A, SRSF5, MYC, TNPO1, EHD1,
POLR2J, DNTTIP2, CEP78, PRMT2, KCTD7, PEX39, PHLDA3, SRRM1, GLUL, POLR3E, RBM14-RBM4, RBM14, ITGAV, UGGT2, RPS14, ACSL3, ZBTB18, PPP1R12A, BZW2, ANKMY2, PAXIP1, RPL36, PTPN11, ATP10D, VASN,
TAF1A, H2AC21, CEP120, HOMER1, GART, NEK4, RNF139, COQ8A, CNIH4, TM4SF1, RINT1, LZTR1, AGL, KCNK1, H2BC8, H2AC8, RNF34, RASA1, KLHL27, YLPM1, RIC8A, BET1L, RIPK2, MAPK1IP1L, TPT1,
PRELID2, CDC37L1, ELK4, PYGO2, NFXL1, LOC101928120, BBS7, TPM3, TMED7-TICAM2, TMED7, PRDX2, NABP1, STRAP, SLC33A1, HES1, PRPF4, CDC26, HEATR5A, MIGA2, SNU13, SERINC5, FAM13B, ORC5, CDK12, TSC22D1,
ACBD3, CCDC66, RPL10A, NANS, ZNF3, HSPA6, H3C3, RPL11, MAPK14, BTBD1, TOP3B, HMGA1, UBE2Z, TIPRL, SLC26A2, SNRNP70, TOR1B, ANAPC4, KRABD2, PACSIN2, DYNLL1, RPS26, LASP1, ZNF621, VEGFA,
TSNAX, SEPSECS, SMIM12, RGS2, BORCS5, KCTD13, ETFA, ESYT2, BFAR, GRAMD2B, H1-4, RABGGTB, PRPF40B, SUMF2, JUN, EIF3A, DNAJC9, CPEB2, NFKBIZ, NUDCD1, MED11, PSMA4, TUBD1, RPS6KB1, ASCC3,
UGGT1, SEPHS2, SLC35H1, RNF13, RNF14, MIIP, LYPLAL1, ZNF286A, SERP1, EIF2A, NRBF2, ATP5MC2, TP53BP2, IKZF5, ACADSB, NUP62, HHAT, ATF5, FDXR, SEC61B, ALG2, SH2B2, TBC1D22A, USO1, SLC38A9,
GNAI3, CCNL1, UBE2D1, RPL7, RDH10, GRB2, IFNGR2, STXBP3, ZNF326, TPM4, INTS10, AP3B1, E2F3, WRAP73, LRRFIP2, S100A11, TMEM161A, H3-7, FBXW2, EPC1, DCP1A, HPS5, GTF2H1, ASAH1, TPST1,
CREBZF, SLIRP, ALKBH1, EEA1, PACC1, SLC15A4, SELENOT, SFPQ, PPIC, RBM25, DSCC1, UBC, TRA2A, FOSB, ETF1, NDEL1, KIAA0513, STX12, CCDC88A, MAT2B, HSPA8, C15orf61, RAB23, OGDH, SEC62,
TUBB2A, CHMP4A, KLHL20, RNF115, POLR3C, PCIF1, STK38L, MIDN, DYNC1H1, SNX2, RHBDD2, KLF5, H2BC4, H2AC6, NBN, TCTA, RHOA, DPH5, ATXN1L, EMP1, RANBP9, FLOT1, ACTN4, FBXO47, SCAMP2,
CNOT11, TMEM14B, IGF2R, WDR55, NUCLEOLIN, TANC1, FH, LARP4, IER3, TRIM28, DVL2, APMAP, LMTK2, TRAFD1, RPS28, NDUFA7, ABCA5, UEVLD, CDC42SE2, KIF5B, SRSF10, NRBP1, LRCH3, BTBD10, ANXA2,
MALSU1, UBAP2, TEP1, RPLP1, WDR70, NOP58, FER, PKM, HEXB, SLC7A5, SNX30, TJP1, HEATR1, GPSM3, TEFM, PPP1R15B, GBA1, SOX7, ZNF544, PCNP, DNAJB4, ARF1, C8orf76, ZBED4, TMEM138,
CYB561A3, SLX4IP, DPY19L4, PGAP2, ZNF697, ABI1, ZFYVE16, GRK6, RRP15, DBNL, ARF4, RAB3GAP2, SERPINE1, COX16, SLC8B1, ZNF627, YWHAG, CBFB, ZNF346, G2E3, RPS8, RPS4X, MTF2, ZNG1E, ZNF148,
ZNF672, H2BC11, H2AC11, BPGM, VARS2, NCOA3, LRIG2, SNAP47, JMJD4, PCTP, CIRBP, MKRN2, VPS26B, NCAPD3, HDHD2, TUBGCP5, TRIP11, PWWP2A, ICAM1, TSTD3P, RPS27L, PA2G4, FANCA, ZNF180, GOLPH3,
RIDA, POP1, CPSF6, SPPL2A, CAMSAP2, WDR81, STK11IP, CTSC, PRPSAP1, TOMM5, PLEKHB2, GPRC5A, MYCBP2, HYCC1, TTC1, ANXA4, UQCC5, IMPA1, UBE2E3, AFF4, DPP9, RPL37A, LRRC57, HAUS2, SARAF,
AIF1, TTC17, SDHA, CCDC127, LRP6, MCL1, SIRT1, ERV3-1-ZNF117, ERV3-1, TMED9, OTULIN, ZFP41, RTN3, ZC3H6, SAP30, WDR1, TRIM33, TEX30, RPL24, XRCC2, PDHX, APIP, GTF3C6, NCAPG, GLO1,
CDC5L, CD46, RBM6, ARL4A, SYCE2, AREG, SNX24, PARP1, RNPEP, DUT, CD44, RNF103, TRAF6, RAG1, PPP2CA, MSL2, HMGN4, SAFB2, SAFB, PDE6D, COPS7B, AGK, USP28, KIZ, DBR1,
CARD8, CHD1L, PDCD6IP, H3C15, H3C14, GSTA4, ALDH9A1, BRK1, TXNDC17, POLE4, KIAA0753, ISCU, FNIP1, KMT2E, CEMIP2, EEF1AKMT2, CHD2, SBNO1, RSPH3, DNAJC3, VIPAS39, MFSD2A, AHSA1, ZKSCAN2, SPIDR,
ZNF425, ZNF398, CACYBP, ALAS1, GRPEL1, TFAM, LMBR1, UBE2R2, MTBP, MRPL13, JMJD7-PLA2G4B, JMJD7, ERCC3, CPD, RPS3A, PKN2, CARNMT1, GRPEL2, ARHGAP39, TMEM242, NAA60, RAB5B, NCSTN, COPA, BAMBI,
SPG11, SLC7A6OS, PRMT7, TAF12, KRT8, CERS6, CLTC, PTPN1, DENND10, RERE, ADPRS, TARBP1, THEM4, STARD7, RIOX1, POGK, RPP21, PDK1, PHOSPHO2, LGMN, HNRNPLL, CFAP210, RCBTB2, MTFR1, CC2D1B,
TGDS, ACADM, CYTH2, B3GALNT2, TBC1D7-LOC100130357, TBC1D7, SPAG5, EXT1, PIK3C2A, TERF2IP, KARS1, SLC16A1, HNRNPC, CNOT6L, PCNX4, CDC73, LNPK, TSPYL2, NIPA1, CCDC186, PAPOLG, SETD9, CRB1, BCAS2, CYP2R1
